TGF-beta signaling pathway
Gallus gallus, miEAA, KEGG mature

microRNAs (4):
- gga-let-7b
- gga-miR-103-3p
- gga-let-7a-5p
- gga-miR-130a-3p
